Transcription factor: Stag1 (STAG1 cohesin complex component) (part 1 of 2)
Species: Mus musculus
Database: TFLink, small- and large-scale evidence

Targets (6716):
Ap1m2 Sync Ctsa Rpl9 Rnf214 Cln5 Snx16 Kif5b Zbtb12 Nrg2 Paqr7 Spock1 Ets2 Nfkb1 Rpl10a Steap1 Xrcc2 Glra2 Nwd2 Cenpp Celf1 Pdia3 Ccdc127 Gprin2 Cib2
Ywhae Tsc22d4 Ubl3 Thumpd2 Cit Timm23 Zkscan14 Eral1 Tars2 Mitd1 Gm42957 Trav5-4 Ddx18 Adprs Met Phf11 Slx4ip Ndufaf1 Tbc1d2 Rassf5 Skic2 Esyt3 Smim7 Kbtbd12 Metrnl
Alg14 Ctsl Necab2 Castor1 Esam Zfp1004 Mrpl47 Hectd3 Gatc Ccdc68 Phlpp1 Cdpf1 Cenpn Pfkfb3 Nedd9 Foxred1 Asic5 Zfp329 Xylb Atl2 Tnnt1 Kmt5c Smtn Rtl9 Prkx
Zfp408 Nat8f7 Ecd Ptgs2 H2bc18 Cbll1 Tjp1 Zswim2 Acsl6 Rnaseh2c Dpysl3 Bmpr2 Tle3 Arglu1 Stk33 Iqsec1 Mapk4 Nedd1 Dusp8 Lrrc4c Sox5 Madcam1 Dnpep Gm9936 F5
Rrp1 Zbtb10 Ramp1 Brd3 Mnat1 Cpne5 Gm28557 Ccdc192 Aurkaip1 CK137956 Sgpl1 Sde2 Acp2 Chrm5 Cdc73 D630045J12Rik Tfip11 Alg5 Eya1 Zyx Kif26b Sfn Ms4a13 Nhlrc3 Pla2g4f
Gabbr1 Kxd1 Rbks Tank Ppa2 Zfp558 Tbx3 Pcsk7 Bag1 Mylpf Gm10722 Trim26 Xrcc3 Csgalnact1 Chrnb2 Kptn Ankrd68 Mc1r Erc2 Ric1 Ucp1 Cited2 Pomt1 H2bc4 Chpf2
Rufy3 D3Ertd751e Map3k5 Fut9 Usp49 Insm1 Hilpda Gm8206 Saraf Sys1 Spdef Ppp1r9a Tpbg Chchd1 Nolc1 Tfdp2 Nupr2 Grm1 Wsb2 Helz2 Prune1 Mpi Prx Sfrp1 Eif3b
Nkiras2 Ext2 Ark2n Tmem74b Capn15 Slc60a2b Dram2 Caly Prpf18 Psma4 Tmem38a Champ1 Apoa1 Zfp697 Zfp41 Ttc34 Tmem177 Klf11 Sox21 Myo19 Gja4 Rnf123 Cpeb3 Tmem232 Drd1
Mylk Tango2 Cstdc2 Gm21974 Lad1 Zfand3 Atp5f1d Itga8 Castor2 Ank2 Trpv2 Klf9 Dusp13 Arsk Large2 Lrig3 Scn1a Nrde2 Gpalpp1 Supt4a Tomm5 Hoxa7 Cmc1 Bcl2l13 Hlf
Rab3ip Btf3 Usp39 Ap5s1 Kazald1 Capn7 Setmar Ighv1-67 Lrrc47 Ccnj Acin1 Rmi1 Col1a1 Relt Ctdp1 Vldlr Gdf5 Pdlim2 Fzd8 Slc5a3 Krt87 Scx Yeats4 Rps3a1 Zdhhc2
Rnf11 Nek11 Btbd8 Capn1 Mfn1 Pkib B4galt3 Olfml2b Sort1 Gzf1 Rnf224 Alg3 Zfp566 Tmem184b Icam2 Gpr158 Chrna9 Cdk15 Paics Jag2 Rnf121 Lmnb1 Gatad2a Tspan1 Plaat5
Dpep3 Pcdhga5 Coro7 Rfc4 Lyrm2 Alyref2 Rps29 Foxd2 H2ac7 Dixdc1 Rab12 Ube2i Atp4a Hps5 Nup210 Zfp280b Plk3 Swap70 Dop1a Lrrc71 Map4k5 Smim33 Gm20537 Oprm1 Scand1
Denr Robo2 Tigd3 Polr2a Thpo Gnaz Fan1 Noc2l Atg13 Osbpl8 Map3k6 Ppp2r2b Ccdc177 Iqank1 Prkce Lsr Insc Saysd1 Bphl Tpcn2 Rnf103 Psd3 Zbtb16 Sumo2 Cap1
Gramd2a Nkain2 Rusc1 Btbd19 Abcd3 Cbr1 Mpc2 Fbxo22 Smarcc1 Slc7a2 Nt5c Atp6v1e1 Ftsj3 Arl2 St3gal2 Erc1 Zbp1 Rbm47 Bcl9l Arf6 Tspyl4 Tomm20l Apex2 Txndc5 Stpg2
Nhlrc1 Golm1 Arl8b Clec4d Tiparp Lpar3 Snrnp48 Arg2 Dhcr7 Cela1 Grid2 Zfp61 Psmd12 Wdr81 Dhx8 Foxo6 Desi2 Zfp438 Gsdme Abhd4 Ttc17 Trav3-3 Folr1 Sp3 Fam78a
Greb1l Rbm4b Smad7 Amotl2 Pcdhb3 Disp2 Ccnt1 Pfas Septin2 Mtco2 Gm10642 Dnm3 Rfx2 Emilin2 Ndufb5 Calm2 Ostm1 Ap1s2 Afg2a Tox4 Bmyc Rilp Rpl24 Ufsp2 Oxr1
Ugt1a6a Nrxn1 Rpl7l1 Mlec Pomp Dact3 Pcdha7 Ydjc Rmc1 Cgrrf1 Arl15 Ppp2r5c Ccdc34 Fam81a Dnajb9 Zfand5 Poldip2 Osbpl5 Mvd Acaa1a Gcc1 Cntn4 Otud6b Armc6 Syne1
Prss48 Kifc2 Pex1 Nat8f4 Ube2j1 Mettl25 Fndc1 Dtymk Erich1 Mettl22 Wwtr1 Gm20390 Desi1 Rbfox3 Ddx19a Odr4 Abcg8 Napa Cpt2 Lmbrd2 Itprip Mrpl11 Dph7 Nudt6 Ptges3l
Grep1 Zbtb43 Lat2 Npy2r Ccar1 Ehmt1 Nlk Ndor1 Pidd1 Sucla2 B3galt1 Ears2 Ptk7 Dtd1 Spink2 Fbxl9 Mlh1 Suox Slc37a2 Ankrd44 Dlgap1 Zfp788 Ddx47 Pdyn Plekhg6
Nrn1l Uspl1 Eif2s1 Psmf1 Inka1 Zfp975 Ssr3 Hic1 Med18 Atxn10 Creld1 Eif3m Hnrnpu Adgrb3 Pdgfa Pcgf3 Astl Foxn3 Six4 Nudt7 Ttll7 Mblac2 Naprt Gm10778 Pdgfd
Mn1 Clcc1 Ppp1r12a Dbndd1 Zfp946 Lpp Hsp90aa1 Plekhd1 Zfp148 Susd3 Zfc3h1 Krabd5 Pcdhgb6 Fntb Ttc4 Uqcc4 Mnd1 Acot7 Idi1 Rmnd5b Clcn2 Ntng2 Cdkn1a Usp48 Gab1
Mri1 Manbal Sirt2 Kcnt2 Hspe1 Spp1 Miga2 Txnl4a Triobp Kcnrg Fbxo3 Kcnb1 Nup155 Unc5cl Lmbrd1 Cic Nipal3 Etl4 Stambp Slc6a21 Kremen2 Naa60 Zfp960 Thsd7a Tent2
Haus8 Tgfb1 Asrgl1 Spef2 Pstpip1 Ucp2 Slc13a5 Hsd3b7 Usf1 Phf19 Sgcz Dtx3l Yipf2 Baz2b Ppp1r7 Pgm5 Nosip Klf15 Cdk14 Hoxa5 Rsl1d1 Pcdhgb5 Ndufb10 Eif2b1 Scaf8
Rab8a Ndufs4 Gfm1 Hdac7 Cep63 Adck5 Pigo Mterf1a Rbm42 Ptrhd1 Cdc123 Mdh1b Celf4 Kctd12 Tyro3 Nectin1 Tbc1d9b Isca1 Atf7 Tmem161b Tpd52l2 Polq A730049H05Rik Mrps24 Dnmt3b
Ttc9b Rab24 Lzts2 Rnf216 Pofut1 Sema4g Rflnb Hkdc1 Trp53rkb Fitm2 Taz Fbxl7 Psma6 Ints1 Myo18a Lpin2 Ccnd1 Cdh4 Slc2a4 Eif2a Ilf2 Rnf166 Cyba Srr Rin1
Ndel1 Fam131b Ppif Nt5c1a Impa2 Esyt2 Mapk6 Odc1 1700113H08Rik Pgs1 Npy1r 2810021J22Rik Zfp664 Adpgk Nectin3 Stag3 Mtrex C3 Ubr4 Dcst1 Nfs1 Psmd6 Ccdc88a Gria1 Polr1has
Serinc5 Robo1 Pcdhb13 Zscan25 Fbxo32 Cep70 Bcl6b Gdf10 Radil Foxp1 Parp11 Got2 Asxl2 Lypd1 Tob2 Ttc41 Rars1 4932414N04Rik Acaca Nyap1 Uaca Kdm2b Polr2h Bmf Polr3a
Drc1 Ebf1 Gpt Rad51c Tm4sf5 Tor2a Wapl Dcaf12l1 Trim17 Sult2b1 Hs1bp3 Gemin4 Bcl2l11 Zfp790 Slc25a38 Faap100 Eomes Il17d Mrps6 Exosc8 Rsbn1 Nsd1 Kmt2b Il6 Lrrc49
Rab3b Mus81 Shisa2 Zfp282 Slc25a31 Cdh22 Dmap1 Hs3st2 Tenm2 Stx4a Faf1 Adam22 Snx33 Tex22 Nfyc Dhx37 Gss Rnf135 Abcg5 Chrdl2 Flvcr2 Ccdc89 Sprtn Spats2l Erap1
Heatr5b Rcor2 Coxfa4 Nudt16l1 Eif2b5 Nlrx1 Bub1 Mtf2 Efna1 Mob3a Ifnb1 Rps26 Adam17 Wdr77 Secisbp2 Slc7a7 Ptov1 Slc35f4 Phf20 Wdr48 Map2k6 Mboat2 Zbtb11 Ttc13 Tmem191
Crlf2 Rsph3b Ambra1 Clcn3 Tanc1 Dennd6b Klhl20 Pex5l Crocc Trpc1 Tor1aip1 Osbpl10 Faxc Rbm24 Ehd3 Tmem267 Smu1 Alpk3 Sema4d Efhc1 Ssr4 Zmym6 Ccnb1 Atp5mc2 Cd200
Fancd2 Eef1d Slf1 Svopl Arih2 Cd320 Trim25 B230217C12Rik Bbs4 Stra8 Spaca6 4933427D14Rik Txndc9 Kctd15 Flrt3 Pcdhga6 Boll Zkscan17 Abhd18 Gm6658 Zfp819 Evi5 Kifc5b Mphosph10 Agrn
Zfp932 Pitpnm2 Marchf7 Xrcc1 Dzip1 Igf1 Uimc1 Ift70a1 Tnfrsf1b Gse1 Zfp800 Nsl1 Spart Fhit Selenoi Selenot Ggnbp1 Ttc7 Epor Rprd1b Mkks Ptprk Rbmxl2 Map3k8 Sra1
Ppfia3 Ddias Ccdc112 Slc17a8 Zfyve26 Cdnf Tigd2 Lpar1 Huwe1 Crebl2 1700010I14Rik Plekha7 Vax1 Gpt2 Olig2 Cebpzos Trpv4 Or12d17 Prxl2b Tspan17 Pex11a Abcf3 Tmem62 Slc2a13 St8sia4
Ttyh3 Pkia Rsph9 Ddb2 Tdrd7 Lgr5 Med13l Trav19 Tle2 Cenps Tshz1 Cd22 Tbck Ca2 Chic2 Ripor3 Sestd1 Dync1li1 Cbr4 Mipep Arid5a Rwdd3 Caap1 Hexa Nuf2
Dab2 Paxbp1 Calcoco2 Rell2 Csmd2 Dapk1 Dcbld2 Lrrc42 Mtfr2 Gpr156 Park7 Cpne3 Ptpn9 Gm11175 Mien1 Piezo2 Gorasp2 Cpeb1 Etfdh Tgm2 Zfp532 Palld Glipr2 Chek2 Rab3gap2
Leo1 Agbl2 Prlhr Scnn1g Abl1 Ppp1r13b Ppdpf Inpp5f Cpsf6 Aox4 Prelid2 Tfap4 Srrm2 Kbtbd7 Dnajb2 Nbeal2 Dclre1a Ly75 Gad1 Enc1 Actr3 Dctpp1 Vps9d1 Aldh18a1 Fnbp1l
Slc22a16 Marchf4 Cmtm5 Cdk11b Nubpl Edn1 Atg3 Pfkl Arhgap32 Serhl Wdr90 Amt Ncald Cnep1r1 C1ra Smc6 Pomk Nup107 Polr3c Igfbp4 Elovl7 H2bc3 Baz2a Sec61a1 Ptgs1
Apmap Spns2 Chst11 Crip1 Adck2 Asnsd1 Cav1 Cyp26a1 Atxn2 Wdr89 B3glct Or8g2b Srsf5 Smim13 Nop58 Smc3 Eogt Npas2 Frg1 Setd2 Cfap263 Pias1 Eps8 Snrnp70 Slc23a1
Acvr2b Gpsm1 Wipi1 Defb43 Prim2 Nr4a3 Pwwp3a Tnfrsf21 Slc25a16 Fkbp8 Mfap2 Cpne9 Dhx36 Apobec3 Serac1 Fbxo7 Aadat Neu3 Plpp6 Tnpo1 Atp8a1 Tdg Glmp Tmem231 Cdk5rap3
Uqcrc1 Rab13 Hnrnpk Inhbb Ndufb7 Cachd1 Cbx7 Tas2r41 Fbxo33 Them6 Atp5me Meis2 Rmdn2 Ppp1r12b Cep95 Zmynd8 Smpx Cdc20 Dock5 Kdm3b Dhx33 Edc4 Mmaa Rhou Rassf10
Chchd5 Trbv2 Ank Nlgn1 Selenok Gm11042 Csnk2b Emc4 Gtf2i Ptpn12 Mbd4 Ube2j2 Gpatch1 Kif5c Ruvbl2 Cpsf1 Isoc1 Lrfn2 Mep1b Pik3ip1 Kcnk15 Mlx Me2 Irf9 Dusp28
Dctn2 Casp8 Cep20 Svop Lima1 Rgs22 Cep162 Gramd1a Ankrd46 Syn3 Crebzf Cep104 Nrp1 Apeh Rac3 Has3 Mgat5b Mei4 Tenm4 Ntng1 Slc35d1 Vta1 Zfp712 Rbpms Zfp560
Cavin1 Zfp128 Snhg11 Cilk1 Ptch1 Bloc1s4 Ticam1 Sufu Rad18 Myh14 Mterf4 Armc5 Galnt7 Wfs1 Sass6 Sec31a Cuedc1 Fxyd7 Pygl Fam234b Tamm41 Slc44a3 Cfap58 Prdx1 Ypel1
Atp6v0b Tmem127 Mcm4 Timm8b Ercc6l2 Acvr1c Ap4b1 Lsg1 Arid4b Dennd4b Kif21b Timp1 Terf2ip Izumo4 Ppp2cb Pcdhga4 H1f9 Epha7 Naaa Zfp354c Rcl1 Zfp30 Fgd5 Gm11077 Tspan4
Ppme1 Apol7a Ccdc117 Elmo2 Il20ra Shprh Nkd2 Tspan5 Zfp830 Slc38a12 Adra1d Gatb Setbp1 H2ac13 Gpr19 Tars1 Lpcat1 Ccdc181 Prrg4 Rps9 Fbxw11 Dnajc5b Usp20 Hid1 H2ac4
Tspan6 Mest Crisp2 Supt3 Ptprg Atg101 Ptpn7 Cers2 Spc24 Hrob Baiap2l2 Erp29 Ube2z Hif1an Ypel5 Uxs1 Map2k2 Ssmem1 Prpf4 Cers6 Slc12a9 Lhfpl7 Arrdc1 Kcnab1 Zfp764
Tspoap1 Flvcr1 Sptan1 Pgbd5 Abca2 Pacrg Nadk Fbxw2 Zfp607b Eml6 Gpat4 Zic4 Pld2 Ankrd39 Nus1 Mrpl15 Zgrf1 Senp2 Rapgef4 Trp53 Mtnr1a Ldha Marcks Lamtor2 Zfp54
Tiprl Usp45 Sbno1 Gpbp1l1 Il17c Aldh1a7 Moxd1 Syt12 Psmd11 Nme1 Sergef Uqcc6 Aamp Entrep2 Fam161a Atg16l1 Asap1 Gm9945 Letmd1 Gm26920 Mrps21 Smim11 Akirin1 Snx11 Kif26a
Svil Btg1 Acad9 Kdm5b Stk17b Cfap74 Slain2 Tex48 E2f2 Jmy Agpat3 Defb3 Nfia Orc5 Cdh2 Aspscr1 Atp8b5 Ubb Rbl1 Tmem14a Ndufb6 Itpka Ticam2 Add3 Rap1gap
Nckipsd Syt9 Pcdhb9 Kif3a Slc25a5 Kyat3 Ptchd4 H2bc21 Flcn Lamp1 Ncmap Cpa1 Hibadh Sgms1 Pspc1 Tsc22d2 Vsig10 Zfp661 Rnf114 Pcbd2 Snapin Drg1 Foxk2 Cdc45 Asns
Cpne8 Tmbim1 Reln Ccdc93 Chmp4c Fgf18 Smdt1 Rmdn1 Mtmr14 Tmtc3 Nars1 Wbp2 Gpi1 Porcn Msh4 Aloxe3 Snrpd1 Fv1 Lrrc36 Cul1 Tmem131 H2ac11 Barhl1 Cnksr2 Slc6a3
Rap1gds1 Kctd10 Mrps12 Pear1 Eva1a Mrm1 Srcap Tsc22d1 Neurod4 Tcf12 Hnrnpll Atp13a1 Tmem109 Dcaf8 Pigm Rtl5 Hcar1 Htr5a Capn2 Dynlt1 Lin7c Nipbl Taf7l2 A530084C06Rik Serpini1
Neil2 Clstn2 Plcb4 Morc1 Ankrd55 Clec2h Auts2 Gnpda1 Gm11168 Marf1 Gli2 Dock4 Scn3b Zfp24 Rbis Vamp8 Irak1 Nampt Tbc1d19 Ripor2 Chrac1 Mrrf Clcn5 Upp1 Mrm2
Chga Snap25 Nme3 Gsg1l Gtf2h2 Dennd3 Fam222a Ninl Tmem201 Kank2 Foxj3 Zfp65 Fbxo6 Ndst3 Dnhd1 Gm11444 Ndufc1 Bap1 Atp6v0d1 Rab29 Nid2 Alms1 Rab6b Zbtb24 Flot1
Cplane2 Aar2 Mpp3 Larp4b Srebf1 Glis2 Pten Dnm1l Dmac1 Crbn Tpk1 Mreg Cdca2 Orc3 Myrip Rnd2 Txnrd2 Gpr107 Or5a3 Gmeb2 Phkb Polr1h Trav6-7-dv9 Lrig2 Fbxo30
Ttc22 9430015G10Rik Atad1 Alkbh6 Smim26 Lrp12 Rbm15 Vcpkmt Lrrc78 Srgap3 Sik1 Hipk1 Gramd1b Stk32a Pih1d2 Cptp Tmem243 Pdk1 Pcca Hsph1 Aak1 Slc12a2 Nck1 Kirrel3 Usp38
Synj1 C1qa Zswim5 Rpl29 Ppp2r2d Gm10717 Rhoq Ncoa2 Ttc1 Zfp202 Mplkip Taf11 Socs2 Diaph1 Lrrc8a Gng8 Dnaaf10 Dld Cab39l Rbm25 Trmt2a Reep2 Xntrpc Dlg4 Brpf3
Ccndbp1 Derl1 Sez6l Nip7 Bpifb4 Uqcc2 Zfp2 Plekhg2 Pakap Scai Micos13 Drc4 Dcaf17 Ogg1 Mertk Bmpr1b Penk Gtf2a2 Pex16 Ufd1 4933427D06Rik Mas1 Mtmr4 Plbd1 Cep126
Mgst3 Clybl Gm5447 Zfyve9 Nrip2 Bbs9 Mcm8 Sectm1b Prm2 Adamts17 Tyms Arpc5 Zfp235 Erbb3 Pcdhb16 Lgi4 Haus3 Ehbp1 Prr33 Nxph3 Tns3 Dhx16 Arid2 Dhx29 Riox1
Itgbl1 Trav23 Kif17 Slc30a3 Lig4 Rasl11a S100a6 Wdr11 Gda Rbm4 Kcnj6 Ncbp2as2 Ryr2 Lrrc8c Srpra Card11 Cdk10 Ajuba Dhx57 Nfib Dip2b Smpd4 Drc10 Ube2d3 Cdin1
H1f2 Tdrd12 Saal1 Cyp27a1 Atp2c2 Tinf2 Coro2b Rhof Cpne1 Tbc1d4 Rad52 Crybg2 Nemp2 Kctd9 Lin37 Rora Lhx1 Zbtb41 Zfp597 Hars1 Gpc2 Scmh1 Mad2l2 Ap1g2 Cfap251
Camk2d Glce Rabgap1 Ccng2 Ptpn18 Ddt Sstr5 Cnppd1 Sybu Hdc Rbm33 Vav2 Frmd4b Catsperg1 Nsmce3 Dcp1a Chit1 Rpl17 Rbm22 Mtres1 Rab5a Crybg1 Gtf2e1 Ppp2r5a Vps4a
Mcf2l Pigg Tlcd1 Fryl Cab39 Rreb1 Patz1 Nfasc Pcp4 Rexo4 Lrpap1 Mdn1 Prrg2 Gdf1 Ythdf2 Slc25a28 Ptdss2 Cog1 Apela Stk16 Lrrc66 Mims1 Rasgrp2 Chkb Hbq1b
Actr6 Srgap1 Uvssa Cped1 Actr3b Pigx Mamdc2 Gm20517 Lama4 Rida Shisa7 U2af1l4 Tceanc2 Fbln7 Paf1 Stard10 Zfp746 Nhs Cenatac Nme9 Tomm34 Abcc4 Homer3 Rbak Mapk1
Man2b2 Hace1 Slc5a11 Atp11c Snx14 Nr4a2 Calb2 Fgd4 Atad2b Senp1 Armc10 Zscan2 Prkag1 Pgrmc2 Cdc14a Hic2 Dlg5 Ly6k Mthfd1l Pelp1 Morf4l1 Birc3 Synm Wdr25 Ptprr
Trp53i11 Nr2c1 Dus2 Lgi1 BC049762 Cdk5rap1 Dpy19l1 Dtx4 Pecr Pgk1 Pdap1 Dok7 Kat5 Tgfb2 Tppp Zfp738 Ttc8 Ppid Ly6g6d Spr Ndufs5 Man2c1 Uqcrb Trip4 Rwdd2b
Dgcr6 Dcps Epb41l4a Prr5l Phf14 Gnptab Slc25a23 Trub2 Gga3 Lingo2 Ssbp3 Fbxo28 Kifbp Ccdc12 Itgb1 Pygo2 Erlin2 Tiam1 Sphk1 H2bc1 Bag2 Slc60a1 Zfp521 Fasn Mettl26
Micu2 Hoga1 Mxd4 Syndig1 Lrrc27 Zfp82 Wdr73 Spmap2 Rbm43 Lrrc1 C1qbp 1500011B03Rik Ccdc18 Magi1 Bend5 Smpdl3b Ppat Pfdn2 Tent5d Bod1 Zfp113 Mknk1 Cblb Hgsnat Rraga
Lysmd3 Mtmr10 Pno1 Arid3c 1810062G17Rik Fastkd2 Vwa3b Rbm12 Ackr3 Fam149a Lmo7 Ocel1 Snx32 Snx29 Ggt7 Glt6d2 Pbx1 Hr Mrpl24 Topors Chrna7 Rogdi Tmem82 Dnajc13 2810408A11Rik
Ccdc92b Psmb2 Gmip Kcng2 Apba1 Proser1 Pagr1b Vps35l C1d Gstm4 Abtb1 Rhbdf2 Dnase1l1 Prdm6 S100g Ranbp10 H3-3a Marchf1 Gm21969 Zbtb26 Hycc2 Nutm1 Pcdha10 C2cd3 Tmem44
Nabp1 Stard13 Etfrf1 Rcc1 Tmeff1 Slc27a3 Dcaf11 Rnf19a Azin1 Npnt Strn3 Cacna1e Tagln2 Prnd Fam133b Ptpn6 Ryr3 Pusl1 Eif5b Txndc15 Rps27a Slc35d3 Bbs10 Pkd2l2 Hap1
Ctcf Pdzd2 Pcmt1 Ube2s Polr3g Ndrg3 Slc7a4 Slc47a2 Pcdhac1 Kbtbd4 Gtsf1 Flna Zfp949 Gm6793 Rhbdd2 Slco5a1 Tmem9b Grm4 Smarcal1 Plekhg5 Cep164 Mxd3 Mpz Lin28a Taf4
Pprc1 Taok2 Pafah1b1 Gjc1 C7 Slc38a9 Cabp2 Rerg Stk10 Ginm1 Rfk Spata20 Lats2 Aldh16a1 Rab2b Adam11 Thnsl2 Kcnq1 Zfp174 Naga Prmt5 Smarcd1 Amz2 Mrnip Dnajc7
Sfi1 Cmtm8 Lrig1 Commd5 Manba Drg2 Osbpl1a Ndufs2 Vps37d Ppt2 Brms1 Chd7 Rad1 Ppm1d Cnot10 Rasl11b Zfp462 Rims1 Adgra1 Cyp2u1 Arhgef37 Accs Psmd2 Fam167a Msh3
Nxpe3 Sigmar1 Syt2 Dpm1 Tfeb Fem1c Iqgap3 Mrpl34 Mast1 Ppp1r35 Prob1 Uchl1 Hsdl2 Gnpat Sorl1 Ost4 Unc119 Zswim6 Prmt8 Sdc2 Tpm1 Lnx1 Rasgef1c Cep295nl Nt5c3b
Tax1bp1 Zfp609 Purb Naa12 Smg6 Prkacb Fdft1 Morf4l2 Cytl1 Lrch1 Frg2f1 Akap6 Mrpl58 Xpo6 Dpm2 Vwc2l Gan Yipf6 Polr2e Itgb3bp Efemp2 Cldn1 Fam221a Clic4 Gfpt1
Slx4 Atp9a Hist1h2ap Wdr31 Tent4b Insyn2b Cbx2 Tnks Gm10549 Slc35f3 Zfp655 Tbl3 Polr2c Trub1 Rusc2 Tmem39a Pomgnt1 Nipsnap2 Rab6a Marveld3 Dnai7 Commd3 Zbtb6 Rnpep Parl
Nkpd1 Gnal Tssk3 Net1 Ddx27 Kmt2e Mylip Aktip Supt6 Gabra5 Tafa3 Pip5k1c Speg Brix1 Rrp15 Eml1 Cd1d1 Stk32b Mid1ip1 Mrgprf Prss41 Gypa Rgs3 Mthfd2 Wbp11
Med20 Uchl5 Mrps35 Rab3gap1 Kctd7 Antxr1 Cyb561 Grin2b Rnf38 Unc50 Fgf12 Klhl3 Rabif Ptpn11 Agl Tbcb P4ha2 Gen1 Wnt7b Fn1 Slc25a53 Oxnad1 Arhgef19 Pwp1 Srp68
Atp2b2 Phf7 Muc2 Pbld1 Gm10720 Ikzf3 Plaa Mlxipl Alkbh4 Itga6 Slc25a27 Arhgef28 Mnx1 Rufy4 Trpc4 Phtf2 Intu Cox18 Cacng2 Cntnap3 Amigo2 H1f1 Rplp0 H13 Tent4a
Zfp236 Pcdhga11 Prkab1 Lrmda Mtor Mcf2 Slc34a2 Zfp229 Psmb10 Ensa Polr3d Atp1b3 Aldoart2 Pxk Mras Hcrtr1 Gm5148 Unc13b Atp6v1f Ssu72 Dtnbp1 Zfp637 Trgv7 Kcna7 Psmg1
Bnc2 Fut1 Slc22a23 Myo1h Scp2 Srxn1 Gys1 Nol4l Dohh Pkn3 Fnbp1 Calm3 Rgs2 Magi2 Nav2 Htr6 Neurog3 Oxa1l Rbm8a Ncbp2 Ptpn22 Kifap3 Sox13 Pknox1 Dipk2a
Fggy Arhgap45 Ndufa12 Mcoln2 Zfp420 Rnf217 Cystm1 Trim44 Nat10 Runx2 B4galt4 Dusp11 Aste1 Ndufs8 Ubash3a Agpat2 Rassf3 Pdzrn3 Pik3c2b Copa Tex30 Rpap2 Zdhhc1 Ipmk Spink10
Fez2 Tbc1d10c Fndc11 Chd1l Alcam Gpc3 Pabir1 Litaf Klf2 Ciz1 Zfp747l1 Nae1 Ank1 Tnk1 Gpr108 Jrk Dclre1b Sec14l1 Fam241b Coro1a Cadm2 Cyren Lactb2 Grn St6gal1
Snrpe Nckap5 Setd5 Adprhl1 Foxn2 Snx1 Kbtbd6 Sdhaf4 Zc3h12c Ttc33 Gask1b Det1 Bod1l Prcc Tbrg4 Acvr2a Wars2 Ppp1r1a Shroom1 Itpa Snorc Tbx18 Mrps10 Arhgef5 Nhlrc2
Phf24 Tnfrsf11b Nr1i2 Cebpa Auh Vps18 Bivm Eci2 Dusp1 Slc35g1 Srp14 Cers1 Slc6a19 Gpr75 Ccdc15 Sowahb Oxsr1 Chmp1b2 Mtnd2 Ccser1 Atp8b2 Adamts7 Myo18b Apc2 Serinc3
Sycp2l Mrps25 Yif1a Hs6st3 Evc2 Lmod1 Kank3 Eif2ak1 Cxcr4 Acad11 Usp9x Ocrl Mars2 Vhl Arhgap26 Nav3 Six6 Gabrb1 Pcf11 Oscar Rpl27 Taco1 Tcerg1l Cnpy1 Tgfbrap1
Clic6 Zfp219 Asic2 4933424G06Rik Trpm7 Sntg2 Foxo4 Tmem179b Pcdhb18 Pigp Ddrgk1 St6gal2 Romo1 Trav7-1 Iscu Selenom Edrf1 St8sia1 G3bp1 Agbl3 Telo2 Nr1h3 Mrpl33 Tmem237 Tc2n
Dph5 Plpp3 Nell2 Sec11c Cnga3 Pfkp Tram1 Mrpl51 Rexo1 Them4 Ube2v1 Lmo1 Plpp5 Alkbh5 Gm26965 Negr1 Cep89 Aldh7a1 Slc48a1 Tex9 Dll3 Map3k4 Cd2 Atp6v1g2 Usb1
Gigyf1 Adgrl1 Zfp747 Tecpr1 Hs3st1 Diras2 Ark2c Trap1 Gm43720 Tmed6 Rictor Polr2l Gabrp Gdpd2 Zfp1005 Elf3 Dph3 Top2b Trpc3 Cideb Pigk Zfp639 Slitrk6 Prkcg Pex13
Anks3 Cul5 Ube2l6 Lrp11 B3gnt7 Zfp729b Slc39a8 Dmtf1 Grk2 Ecm1 Syn1 Fam98b Ttc21b Slc38a2 Zfp748 Ngrn Eloc Nedd4l Dctn4 Klhl17 Nrep Baiap2l1 Cemip2 Hirip3 Rbck1
Tsnaxip1 Txlnb Pcif1 Unc5b Ptp4a1 B3gnt2 Man1a Slc38a6 Spred1 Lgals3bp Rarb Cpap Rmnd5a Rif1 BC048507 Gap43 Ccnb2 Ppil4 Trabd Tle1 Gm26938 Epha10 Ghr Inpp5e Acad8
Rpgr Fam220a Rnf207 Ush1g Sugt1 1110004F10Rik Trim35 Cebpb Hs6st1 Armc3 Kbtbd11 Faim2 Pcsk5 Atp6v1a Fev Pitpnm3 Mc3r Angptl4 Tfcp2 Spop Nt5m Rps16 Sec13 Pbld2 Cdc16
Irx2 Rnps1 Ciart Peg12 Mphosph9 Dux Ing4 Peg3 Nacc2 Rita1 Ano4 Zkscan3 Fnip1 Zmiz1 Bpgm Cecr2 Fkbp7 Usp43 Zfp456 Krtcap2 Rdh10 Nomo1 Cfap46 Arhgap23 Cep295
Trbv12-2 Zc3hc1 Klhdc8b Hspa14 Nme6 Gadd45g Spag7 Rgs9 Shcbp1 Traf3ip3 Tmx3 Mtg1 Ak1 Sbds Lef1 Zfp617 Amz1 Ehmt2 Armc12 Trp53bp2 Kcnh4 C1qtnf1 Mapkbp1 Pdgfra Elfn1
Cept1 Kif1b Lrrc75a Gpr183 Cbr3 Nuggc Eif3g Mrps27 Irgq Echdc2 Dph1 Wdpcp Lsamp Mllt6 Il6st Or52n4 Spry2 Cenpx Afdn Pbk Ncoa4 Nfix Mlf2 Ighmbp2 Otop2
Snai3 Coasy Smyd2 Gmpr2 Lrrn4cl Tmem106c Thoc6 Dnajc6 Zcchc7 Snph Appl1 Pcdhb15 Mis18a Dmkn Prima1 Atl1 Vps54 Stat6 Zdhhc18 Amph Smim30 Tmem215 Pnpla3 Crtc2 Iffo1
Cul9 Slc35a5 Ube2ql1 Ccny Git1 Kcnk13 Ctnna3 Btbd3 Ttll6 Hars2 Hmbox1 Smpd3 Dcxr Tom1l1 Mogat1 Noxa1 Ulk1 Sox12 Aif1l Asf1b Cpt1c Arhgef10l Myl9 Dio3 Smim14
Twsg1 Gng10 Ifitm7 Ddx51 Gna13 Trav3-1 Nudt9 Ankrd37 Col13a1 Timm29 Polr3e Tmem220 G0s2 Mtnd3 Gatad2b Rpf1 Zfp146 Itfg1 Banf1 Sumf2 Unkl Nckap1l Zc3h15 Fads1 Ssb
Ypel3 Hmx2 B4gat1 Wwp1 E2f5 Ctsr Ube2f Hoxd10 Trim47 Sart1 Spag1 Lims2 Kifc1 Ppl Tnr Eefsec Yme1l1 Pdrg1 Timcc Rad50 Scaf4 Best1 Trmt1 Klhdc10 BC048562
Rnd3 Tbp Nptx2 Ncf1 Helb Faf2 Sike1 Aire Plxna1 Tpst2 Coa8 Sds Lratd2 Fam20b Brip1 Myo9b Tmem131l Kcns2 Cirbp Zfp976 Tcaf1 Siah1b Focad Myo3a Gm9925
Slc25a45 Akt3 Kalrn Pkig Mrap2 Paxip1 Yars1 Nfkbiz Coq4 Gm7008 Asb3 Rdh13 Use1 Uty Tph1 Nbl1 Ano1 Pdzd7 Sowaha Fem1a Tmem144 Csf1 Jpt2 Tuba4a Sox30
Socs1 Jmjd1c Gmfg Rab35 Ttll5 Ccnjl Irag1 4833439L19Rik Shfl Tmed4 Fhdc1 Ttk Ifitm1 Prkcsh Os9 Klf7 Trmt11 Trpm8 Snai2 Epdr1 Adsl Pak4 Cenpi Phldb1 Dpf1
Tmtc4 Abca14 Diablo Garin1a Trim59 Cntn1 Fam234a Capza1 Ncapd2 Nkapd1 Ufm1 Dgkz Elavl2 Psmc4 Ccdc30 Gcc2 Bag6 Suclg1 Wif1 Dusp10 Chmp5 Dusp19 Tomm40l Yars2 Mrps34
Btg2 Pcnt Map2k1 Magoh Spag9 Rpp14 Wdr18 Ssna1 Slirp Cpne4 Ttc24 Fam181b Plcxd2 Hcn4 Men1 Mtnd4 Fundc1 Add1 Sult6b1 Pnp Ccdc42 Zfp729a Hmg20b D5Ertd579e Hivep3
Sh3bp4 Nebl Pex11b Coq7 Ces1a D2hgdh Lrp5 Zfp384 Exo5 Il9r Mapre3 Tmem270 Zfpm1 St6galnac5 Bcor Psmc3ip Zbtb37 Map7 Igsf11 Cgref1 AI854703 Stxbp5l Rex1bd Tubb2a Lrrc51
Bbc3 Gabpb1 Gpx1 4930558K02Rik Wdr38 Rab37 Gm20715 Rbm5 Man2a2 Sult4a1 Akap7 Cc2d2a Hdac1 Rimbp2 Cdc37l1 Kdm4d Nsun6 1700028K03Rik Il1r1 Prkag2 Chst7 Plxnb2 Gabrg1 Trav12-1 Cdkl4
Slc29a3 Pcdhb12 Fam90a1b Pmaip1 Creb3l2 Cnn3 Pde8b Ido1 Cep290 Spata17 Pdxdc1 Gata6 Glipr1l1 Sycp2 Vcl Aimp1 Stau2 Ccdc136 B9d1 Pabpc1l Calm1 Nol3 Ca13 Lmo2 Nrros
Adat2 Fam168a Gm4861 Hexim2 Ndufc2 Ndufs3 Pcdhb22 Manea Nbeal1 Mymx Ubxn11 Pgm2 Megf10 Lhfpl5 Papss1 Slc39a13 Nfya Lsm14a Slc27a4 Slc37a3 Cdk7 Asph Lasp1 Hoxb5 N4bp2l2
Mrpl38 Hdac10 Pfn4 Iqgap1 Kirrel1 Zfp608 Atp6v1d Hlcs Clns1a Cct5 Sh3glb1 2410002F23Rik Rev1 Uqcrc2 Ndufaf5 Dab1 Fkbp14 Nkd1 Bysl Nifk Katnal1 Gnai2 Rnf187 Med12l Zfp708
Mterf2 Emc7 Gnas Lrrcc1 Chchd4 Sqle Hagh Fndc3a Selenov Mgat4b Ahcyl2 Ehd1 Gnb2 Mindy1 Pdk2 Hgfac Cryba2 Smndc1 Ptpn4 Iqgap2 Ablim1 Zfp397 Pcdhb8 Elp6 Tbca
Hsd17b14 Trmt13 Igf2bp2 Tmem230 Twf1 Atxn7l3 Lztfl1 Itga1 Irak2 Trim41 Ago3 Ldb1 Prep Atxn1l Kcnq2 Nol8 Pklr Utp6 Baiap2 Nol7 Dxo Mocs1 Aasdhppt Lemd2 St6galnac6
Gjb2 Cimap1d Tpra1 Ncoa6 Cacnb3 Gm10719 Bard1 Chst8 Dpp8 Top1 Chmp3 Xkr8 Asb13 Gfi1b Ppp2r5b Depdc1b Nox4 Kcnc1 Sik3 Ap2m1 Psmb3 Ptpra Insyn2a Chn2 Timp3
Cacybp Igsf9 H2ac6 Qtman Kansl1 Plch2 Ess2 Nanp Mfsd11 Alkbh7 Hoxc5 Zfp119b Fez1 Atp11a Plk2 Cys1 Eef2k Polr3f Dnai3 Cad Pofut2 Rpl7 1700069L16Rik Mapkap1 Esrra
Tex14 Unc5c Ttc39d Ndufab1 Ormdl3 Epha6 Map3k15 Fmnl3 Heatr3 Fars2 Ca8 Lpcat4 Pa2g4 B3galt6 Sco1 Shoc2 Pcdha4 Wdr83 Clcnka Tpd52l1 Crot Fimp1 Cct7 Proser2 Mecom
Pus10 Trav8n-2 Hcn1 Zfp90 Axin2 Cabin1 Scap Ankrd6 Fam216a Pank1 Tcaf2 Cyb561d1 Herpud1 Lin54 Ccdc59 Coxfa4l3 Tgfb3 Trim13 Smim12 Rrp12 Bmp2k Dhodh Sbk2 Ints11 Oasl1
Lcp1 Pdgfrl Sfxn2 Ndufaf4 Eps15l1 Dcun1d4 Mthfd2l Ppm1j Rprm Dscam Metap1d Slc45a4 B4galt6 Gm28036 Tsc22d3 Sertad3 Snca Prex2 Ndufaf2 Las1l Nexn Fam3a Atp1b1 Exoc4 Mdm2
Abat Ccdc40 Trpm3 Nap1l1 Pip5kl1 Crtc1 Eef1akmt1 Ankdd1b Cdh10 Mmp9 Tspan9 Abcg2 Hapln3 Nvl Necap2 Aqr Csk Pcdhb21 Il3ra Uqcr10 Tmem65 Plgrkt Fyco1 Maco1 Sall4
D7Ertd443e Sag Rab3il1 Cyp2w1 Cbln1 Nsfl1c Rps6kc1 Pheta2 Mphosph6 Tubg2 Mob3b Arvcf Aanat Rps6kb2 Ndufv2 Lrwd1 Tmem11 Rnf7 Llgl1 Idh3g Cbx5 Ep400 Cfap52 Cul4a Zeb1
Cenpv Shisa9 Tomm22 AW146154 Pts Gins1 Prr23a2 Frem2 Bahcc1 Commd1 Septin9 Pnkd Gins4 Pcdhga3 Tmem59 Fbl Inpp4b Galnt4 Rap2a Gm3336 Sf1 Trpm2 Skp2 Ndufv1 Mmp23
Ddit4 Id4 Arfgap2 Czib Trp53bp1 Kif13a Cnpy3 Thap7 Ago2 Pcdh8 Bud31 Cxcl1 Tmem120a Zfp37 Trappc3l Nfkbib Senp3 Ttc7b Dcbld1 Serf2 Gm28043 Pheta1 Arhgef16 Marchf8 Sft2d1
Wdfy1 Sema3c Slc30a6 Ier2 Ip6k1 Ppp5c Clk4 Limk1 Galr1 Rad9a Plxna4 Slco4c1 Macroh2a1 Tpr Gsk3b Pla2g4e Prpf38b Herc1 Cacna2d2 Dglucy Ddx23 Lca5 Hmg20a Slc16a9 Catip
Fxr2 Snrpg AW554918 Ggct Map3k1 Dynll1 M6pr 9130230L23Rik Zfp101 Lmna Lrrk1 Med10 Gata2 Tmem221 Pde5a Adam5 Marchf6 Srd5a3 Gpr68 Cyp21a1 Per2 Lrpprc Ston1 Ppp1r14b Cyrib
Fam43a Spc25 Ppard Dsn1 Wwc1 Cops8 Gfod1 Thap12 Nppc Plekhg1 Mc5r Nol11 Snrpa Rbm45 Cry2 Usf3 Usp15 Gna14 Myl6 Zfp518a Faap24 Tatdn3 Spon1 Ccdc97 Ninj2
Acp5 Zfp622 Thnsl1 Dennd2c Lyrm9 Olfml3 Tmc4 Yif1b Zc3h12a Cenpt Rabl3 Rtn4 Acacb Ash2l Nprl3 Slc4a8 Gfra1 Tial1 Cmc2 Nabp2 Pdcd6 Bet1 Rab8b Htatip2 Grifin
Lrrtm4 Sp9 Slc2a5 Hpf1 Spag6 Podxl2 Cux2 Cherp Sema6b Lrrc7 Pde10a Upk1a Galt Rpain Klhl10 Ptpn3 Scn9a Nrip1 Cenpb Plcl2 Htra4 Efcab7 Hs3st5 Tafa2 Pinlyp
Ctnnd1 Rfesd Rpl32 Capn8 Slc7a3 Pds5b Abhd6 Ttc29 Prxl2a Retreg1 Gm5444 Crem Tyw5 Ddah2 Bace1 Slc35d2 Ccdc126 Uros Mt-Cyb Amn1 Sfrp4 Dagla Sesn3 Nfkbil1 Sntb1
Msi1 Slc22a15 Mrgbp Zmym1 Slc1a4 Ankle2 Dolpp1 Islr2 Mrpl2 Hdlbp Klhdc9 Agfg1 Lrrc32 Sh3yl1 Enox1 Gpatch8 Atf6b Pdp1 Stim1 Apbb3 Pcyt2 Sos2 Hsd17b7 Rnf115 Cadm4
Fxyd3 Hint3 Unc13c Ago1 Pik3ca Arhgef18 Lrif1 Sertm1 Etnk2 Ccdc86 Btbd10 H1f10 Furin Phip Skil Ube2c Zfp318 Mtnd6 Ncf4 Kiaa0895 Lig3 Zfp786 Lrrc3b Mrpl44 Tfr2
Fkbp5 Epn1 Zfp11 Arl4d Mettl15 Mast4 Npepps Zfp458 Matcap1 Anks1 Gpaa1 Ccn2 Glra1 Ralgapb Haspin Nemf Fgf15 Tmco1 Scfd1 Abcb4 Slc16a14 Rnf144a Ehhadh Nrbf2 Tmem192
Snx27 Cimip5 Eloa Me3 Pabpc4 Cbfa2t3 Pcdhga7 Hes1 Sez6 Cfap44 Dmrt3 Gmeb1 Wdfy3 Exoc7 Crx Plxna3 Cdh1 Ncln Wiz Fzd7 2210016L21Rik Tti1 Bach2 Rpl35 Cntnap2
Spout1 Galnt17 Hipk4 Pcdh7 Slc6a2 Edem2 Chd2 Psmd13 Npc1 Ap1g1 Cox6a1 Syngr1 Acbd5 Zbtb22 Adat1 Gpha2 Fbxo42 Ebf4 Zfp938 Rpl13a Bdnf Atmin Mtcl1 Tut1 Gcn1
Tacc2 Dcaf10 Atp5mg Prokr2 Rgcc H3c2 Samtor Dact2 Fzd3 Casp2 Defb30 Pitpnm1 N4bp2 Mme Glp2r Dipk1c Mafb H2ac21 S100a1 R3hcc1 Pggt1b Ift122 Atp2a3 Fbxo16 Ercc4
